# Cardiac Arrest

Organism: Homo sapiens
Source: DisGeNET, curated associations
Class: Disease or Syndrome

Associated genes (5):
- TNF (tumor necrosis factor): score 0.60; CTD; 1 papers
- KCNH2 (potassium voltage-gated channel subfamily H member 2): score 0.42; GENOMICS_ENGLAND; 1 papers
- IFNG (interferon gamma): score 0.30; CTD; 1 papers
- INS (insulin): score 0.30; CTD; 1 papers
- SLC4A3 (solute carrier family 4 member 3): score 0.30; GENOMICS_ENGLAND; 1 papers

UMLS: C0018790
